PFOCR Pathway Figure Associations 2024
Organism: Homo sapiens
Source: Harmonizome
Sets of genes/proteins extracted from pathway figures in research publications using optical character recognition, updated for 2024

PMC10467107__F7: MTOR, TF, TGFBI
  Cardiac Toxicity Induced by Long-Term Environmental Levels of MC-LR Exposure in Mice (Pathway Figure Optical Character Recognition, )
PMC107042__F1: COMP, SRF
  Diagram showing the relationships among the regulatory factors governing srf transcription initiation (Pathway Figure Optical Character Recognition, )
PMC3131208__F2: CDK4, CDK6, DLG1, POLB, RANBP1, SRF
  Cellular targets of the Tax viral oncoprotein (Pathway Figure Optical Character Recognition, )
PMC11351910__F4: EGF, EGFR, GRB2, SPRY2
  KRAS signaling pathway and miRNAs in pancreatic cancer (Pathway Figure Optical Character Recognition, )
PMC116060__F6: RAC1, RHOA, SRF
  Proposed signal transduction pathways involved in PKC-mediated SRE activation (Pathway Figure Optical Character Recognition, )
PMC2519541__F2: ACE, C6, MED8
  Integration of the AinS-AinR and LuxI-LuxR quorum sensory pathways (Pathway Figure Optical Character Recognition, )
PMC11117599__F3: SMAD2, SMAD3, SMAD4, STAT6
  Anti-fibrosis mechanisms of H2S (Pathway Figure Optical Character Recognition, )
PMC10987652__F7: MAP1B, SVBP, TTL, VASH1, VASH2
  GSK3B inhibition inhibits microtubule dynamics (Pathway Figure Optical Character Recognition, )
PMC2919149__F7: CA1, MTOR, UQCRB, VHL
  Targeting HIF activation pathway for cancer therapy (Pathway Figure Optical Character Recognition, )
PMC11003953__F3: BDNF, CLOCK, FFAR2, FFAR3
  Relationship Between Short-chain Fatty Acids and Parkinson’s Disease: A Review from Pathology to Clinic (Pathway Figure Optical Character Recognition, )
PMC1571066__F5: SMAD1, SMAD5, SMAD7
  Model of SMAD7 role in control of blood vessel calibre (see text for explanation) (Pathway Figure Optical Character Recognition, )
PMC10910240__F7: ALDH1A2, CYP1A1, CYP26B1
  Mechanism of aerobic exercise combined with canagliflozin therapy against ISO-induced CHFCanagliflozin combined with aerobic exercise therapy modulates protein kinase activity (Pathway Figure Optical Character Recognition, )
PMC11018134__F7: CD14, FBL, MYD88
  FBL Promotes LPS-Induced Neuroinflammation by Activating the NFKB Signaling Pathway (Pathway Figure Optical Character Recognition, )
PMC2213056__F1: MSH2, MSH6, POLN, UNG
  AID-initiated SHM pathways (Pathway Figure Optical Character Recognition, )
PMC10999489__F2: GLI1, GLI2, SMO, SUFU
  Personalized treatment concepts in extraocular cancer (Pathway Figure Optical Character Recognition, )
PMC10507829__F4: RUNX1, RUNX2, RUNX3
  Illustration of contributing factors of the signaling pathway for DDR1 in human adipose-derived MSC (A), (B), (C), which generated using ReactomeFIPlugIn in Cytoscape (B and C—enlarged parts of the image A) (Pathway Figure Optical Character Recognition, )
PMC2435618__F2: IHH, SHH, TCF4
  Pathways involved in cell differentiation, homeostasis and apoptosis in the adult intestinal epithelium, Beta-catenin and TCF4 are expressed in the proliferative compartment, where are located the intestinal epithelial stem cells (Pathway Figure Optical Character Recognition, )
PMC10675562__F6: SMAD2, SMAD3, SMAD4, SMAD7
  HS potential inhibitory mechanism of GA via TGFB/Smad signaling pathway (Pathway Figure Optical Character Recognition, )
PMC2990540__F1: CDC20, KNL1, MCC, UBE2S
  APC/C inhibition is regulated by signalling within the cytoplasm (a) and at the kinetochore (b) (Pathway Figure Optical Character Recognition, )
PMC2826554__F1: EIF4E, MTOR, PDK1
  Beta-AR-dependent translation initiation (Pathway Figure Optical Character Recognition, )
PMC11027102__F3: CD47, CGAS, SIRPA
  Blockade of the CD47-SIRPA signaling pathway initiates an adaptive immune response to kill tumor cells (Pathway Figure Optical Character Recognition, )
PMC10751868__F5: HNRNPA2B1, SNAI1
  H19: An Oncogenic Long Non-coding RNA in Colorectal Cancer (Pathway Figure Optical Character Recognition, )
PMC10243030__F7: CDH1, CDH2, HMGCR, NUCB2
  NUCB2/Nesfatin-1 drives breast cancer metastasis through the up-regulation of cholesterol synthesis via the mTORC1 pathway (Pathway Figure Optical Character Recognition, )
PMC133602__F6: ACO1, COX5A, IDH1, IDH2, MDH1
  The yeast glyoxylate bypass pathway and its possible connection with other predicted changes (Pathway Figure Optical Character Recognition, )
PMC2674579__F1: BAD, BAX, BID
  GST-MDA-7 causes PERK-dependent vacuolization and JNK pathway activation in transformed cells that leads to cell death (Pathway Figure Optical Character Recognition, )
PMC2398704__F3: IGF1, PIN1, PIN4
  High and low pollen-hoarding strain bees (Pathway Figure Optical Character Recognition, )
PMC10754983__F7: MTOR, PTEN, ULK1
  Current insight on the mechanisms of programmed cell death in sepsis-induced myocardial dysfunction (Pathway Figure Optical Character Recognition, )
PMC2645306__F2: CDC42, RHOA, SRC
  Migration of Airway Smooth Muscle Cells (Pathway Figure Optical Character Recognition, )
PMC2600878__F6: CXCL1, CXCR2, ICAM1, SYK
  Syk signaling is necessary for E-selectin-induced LFA-1-ICAM-1 association and rolling but not arrest (Pathway Figure Optical Character Recognition, )
PMC2582196__F2: ACE, IGF1, IRS1, NOX1
  Classic renin-angiotensin-aldosterone system (RAAS) pathway and angiotensin II (Ang II)/insulin signaling in the vascular smooth muscle cell (Pathway Figure Optical Character Recognition, )
